Relations of Homo sapiens CTSB in curated interaction databases, through Pathway Commons

CTSB interacts with A2M (HPRD) [PMID 2476070]; AASDHPPT (BioGRID) [PMID 35831314]; ABCE1 (BioGRID) [PMID 34709727]; ACAN (HPRD) [PMID 1326552]; ACIN1 (BIND) [PMID 16179924]; ACTN1 (BioGRID) [PMID 34709727]; ACTN4 (BioGRID) [PMID 34709727]; ADAMTSL4 (IntAct/HPRD) [PMID 16364318]; AHCY (BioGRID) [PMID 35831314]; AIF1L (BioGRID) [PMID 34709727]; AK2 (BioGRID) [PMID 31536960]; AK3 (BioGRID) [PMID 31536960]; AMBP (IntAct/BioGRID) [PMID 16364318, 26208400]; ANKRA2 (IntAct) [PMID 17369355]; ANXA2 (BioGRID/HPRD) [PMID 10777578, 26208400]; ANXA7 (IntAct/BioGRID) [PMID 21900206]; APCS (BioGRID) [PMID 26208400]; APEX1 (BioGRID) [PMID 28986522]; APOC2 (BioGRID) [PMID 26208400]; APOE (HPRD) [PMID 12057992]; APP (BioGRID) [PMID 21832049]; ARPC3 (BioGRID) [PMID 34709727]; ATP5F1A (BioGRID) [PMID 35831314]; BAG2 (BioGRID) [PMID 34709727]; BAG5 (BioGRID) [PMID 34709727].
CTSB interacts with BAG6 (IntAct/BioGRID/HPRD) [PMID 16169070]; BAP1 (BioGRID) [PMID 35446349]; BCAP31 (BIND) [PMID 16179924]; BCAR1 (IntAct) [PMID 28007913]; BGLAP (HPRD) [PMID 9076588]; BIRC2 (BIND) [PMID 15580265]; BIRC6 (BIND) [PMID 15200957]; BMI1 (IntAct) [PMID 34316702]; BOD1 (IntAct) [PMID 32814053]; BRAF (IntAct/BioGRID) [PMID 31980649]; C1orf198 (BioGRID) [PMID 31536960]; C5 (BioGRID) [PMID 26208400]; CALCOCO2 (BioGRID) [PMID 33545068]; CALM1 (BioGRID) [PMID 34709727]; CALM2 (BioGRID) [PMID 34709727]; CALM3 (BioGRID) [PMID 34709727]; CALR (BioGRID) [PMID 34709727]; CALU (BioGRID) [PMID 34709727]; CAT (BioGRID) [PMID 26208400]; CCNF (BioGRID) [PMID 36114006]; CD151 (BioGRID) [PMID 22495828]; CDH1 (BioGRID) [PMID 25468996]; CDK18 (BioGRID) [PMID 23602568]; CDKN1A (IntAct/BioGRID) [PMID 21900206]; CEP164 (IntAct/BioGRID) [PMID 26638075].
CTSB interacts with CFTR (IntAct) [PMID 26618866]; CKAP4 (BioGRID) [PMID 34709727]; CLEC16A (BioGRID) [PMID 36538041]; CLIC4 (BioGRID) [PMID 31536960]; CNPY2 (BioGRID) [PMID 34709727]; CNPY3 (BioGRID) [PMID 34709727]; CNR1 (BIND) [PMID 1868826]; COL14A1 (BioGRID) [PMID 34709727]; COLGALT1 (BioGRID) [PMID 34709727, 35831314]; CST3 (BioGRID/HPRD) [PMID 1996959, 14503883, 22693552, 33961781]; CST7 (HPRD) [PMID 9632704]; CSTA (IntAct/BioGRID/HPRD) [PMID 9585570, 10353845, 14503883, 20860624, 33961781]; CSTB (BioGRID/HPRD) [PMID 11514663, 14503883, 26208400]; CTBP2 (BioGRID) [PMID 35831314]; CTSD (HPRD) [PMID 10876156]; CTSS (BioGRID) [PMID 34709727]; CUL3 (BioGRID) [PMID 35563538]; CUL4A (BioGRID) [PMID 30945288]; DDOST (BioGRID) [PMID 34709727]; DISC1 (IntAct) [PMID 31413325]; DMWD (IntAct/BioGRID) [PMID 19615732]; DNAJB1 (BioGRID) [PMID 35831314]; DNAJB11 (BioGRID) [PMID 34709727]; DNAJC10 (BioGRID) [PMID 34709727]; DSC1 (BioGRID) [PMID 26208400].
CTSB interacts with DSC3 (BioGRID) [PMID 34709727]; DSCR9 (IntAct) [PMID 35914814]; EEF1AKMT3 (BioGRID) [PMID 23349634]; EGFR (BioGRID) [PMID 35384245]; ERAP1 (BioGRID) [PMID 35831314]; ERCC6 (BioGRID) [PMID 31722399]; ERLIN2 (BioGRID) [PMID 34709727]; ERO1A (BioGRID) [PMID 34709727]; ERP29 (BioGRID) [PMID 34709727]; ESR2 (BioGRID) [PMID 29509190]; EZH2 (BioGRID) [PMID 36517590]; FAM118B (IntAct/BioGRID) [PMID 21900206]; FBF1 (IntAct/BioGRID) [PMID 26638075]; FBXO6 (BioGRID) [PMID 22268729]; FUS (BIND) [PMID 16179924]; FXN (BioGRID) [PMID 31536960]; GANAB (BioGRID) [PMID 34709727]; GATD3 (BioGRID) [PMID 31536960]; GC (BioGRID) [PMID 26208400]; GID8 (BioGRID) [PMID 34709727]; GLRX5 (BioGRID) [PMID 31536960]; GMPS (BioGRID) [PMID 35831314]; GRN (BioGRID) [PMID 34709727]; GSTP1 (BioGRID) [PMID 31536960]; GXYLT1 (BioGRID) [PMID 34709727].
CTSB interacts with H1-3 (BioGRID) [PMID 26208400]; HAGH (BioGRID) [PMID 34709727]; HERC5 (BioGRID) [PMID 34147029]; HIF1A (BioGRID) [PMID 27320910]; HIPK4 (IntAct/BioGRID) [PMID 23602568]; HLA-A (BioGRID) [PMID 34709727]; HLA-C (BioGRID) [PMID 34709727]; HNRNPA0 (BIND) [PMID 16179924]; HNRNPD (BioGRID) [PMID 15231747]; HSD17B12 (BioGRID) [PMID 34709727]; HSP90B1 (BioGRID) [PMID 34709727]; HSPA1A (BioGRID) [PMID 32687490]; HSPA1B (BioGRID) [PMID 32687490]; HSPA7 (BioGRID) [PMID 32687490]; HSPA8 (BioGRID) [PMID 32687490]; HSPB2 (IntAct/BioGRID) [PMID 26465331]; HYOU1 (BioGRID) [PMID 34709727]; IDH2 (BioGRID) [PMID 31536960]; IGF1 (HPRD) [PMID 16051222]; IGF2R (BioGRID) [PMID 34709727]; INS (BioGRID/HPRD) [PMID 6351842, 32457219]; IPO4 (BioGRID) [PMID 34709727]; IQGAP1 (BIND) [PMID 16179924]; IRF2BP1 (BioGRID) [PMID 35831314]; IRS4 (IntAct/BioGRID) [PMID 25036637].
CTSB interacts with KARS1 (BioGRID) [PMID 34709727]; KIAA1549 (BioGRID) [PMID 31980649]; LACTB2 (BioGRID) [PMID 31536960]; LAP3 (BioGRID) [PMID 31536960]; LCOR (IntAct) [PMID 35914814]; LINC00632 (BioGRID) [PMID 36527092]; LMAN1 (BioGRID) [PMID 34709727]; LRPAP1 (BioGRID) [PMID 34709727]; LUM (BioGRID) [PMID 26208400]; MANF (BioGRID) [PMID 34709727]; MAP2K1 (BioGRID) [PMID 35831314]; MARCHF4 (BioGRID) [PMID 32614325]; MARCKS (HPRD) [PMID 9295331]; MESD (BioGRID) [PMID 34709727]; MIA3 (BioGRID) [PMID 34709727]; MINPP1 (BioGRID) [PMID 34709727]; MLH1 (IntAct/BioGRID) [PMID 20706999]; MMP2 (BIND) [PMID 1868826]; MMP9 (BioGRID) [PMID 26208400]; MPST (BioGRID) [PMID 31536960]; MSI2 (BioGRID) [PMID 26344197]; MTDH (BioGRID) [PMID 22199357]; MYC (BioGRID) [PMID 35013218]; MYO18A (BioGRID) [PMID 34709727]; MYO1B (BioGRID) [PMID 34709727].
CTSB interacts with MYO1C (BioGRID) [PMID 34709727]; MYO1D (BioGRID) [PMID 34709727]; MYO6 (BioGRID) [PMID 34709727]; NBN (BioGRID) [PMID 34709727]; NHLRC2 (BioGRID) [PMID 30397336]; NOMO3 (BioGRID) [PMID 34709727]; NR3C1 (BioGRID) [PMID 28611094, 31182584]; NRP1 (BioGRID) [PMID 34709727]; NTRK1 (IntAct/BioGRID) [PMID 35384245]; NUCB2 (BioGRID) [PMID 34709727]; NUP210 (BioGRID) [PMID 34709727]; OS9 (BioGRID) [PMID 34709727]; P4HA1 (BioGRID) [PMID 34709727]; PARP1 (BioGRID) [PMID 11536009]; PDIA3 (BioGRID) [PMID 34709727]; PDIA4 (BioGRID) [PMID 34709727]; PFKL (BioGRID) [PMID 34709727]; PFKP (BioGRID) [PMID 34709727]; PHB1 (BioGRID) [PMID 34709727]; PLAU (HPRD) [PMID 1900515]; PLOD2 (BioGRID) [PMID 35831314]; PLOD3 (BioGRID) [PMID 34709727]; PMPCA (BioGRID) [PMID 31536960]; PPEF1 (IntAct/BioGRID) [PMID 28330616]; PPP1R9B (BioGRID) [PMID 34709727].
CTSB interacts with PRDX4 (BioGRID) [PMID 34709727]; PRDX5 (BioGRID) [PMID 31536960]; PRKDC (BioGRID) [PMID 34709727]; PROCR (BioGRID) [PMID 22939629]; PSAP (BioGRID) [PMID 34709727]; PSME3 (BIND) [PMID 16179924]; PTDSS1 (BioGRID) [PMID 33961781]; PTPN18 (BioGRID) [PMID 27432908]; RAB11FIP5 (BioGRID) [PMID 31536960]; RALY (BioGRID) [PMID 34709727]; RBM11 (BioGRID) [PMID 34709727]; RBM15 (BioGRID) [PMID 34709727]; RCN1 (BioGRID) [PMID 34709727]; REN (HPRD) [PMID 1597471]; RGS2 (IntAct/BioGRID/HPRD) [PMID 16169070, 21900206]; RMND1 (BioGRID) [PMID 32877691]; RNF103 (BioGRID) [PMID 32614325]; RNF139 (BioGRID) [PMID 32614325]; RNF5 (BioGRID) [PMID 34709727]; RNF8 (BioGRID) [PMID 35831895]; RPGRIP1L (IntAct/BioGRID) [PMID 26638075]; RPN1 (BioGRID) [PMID 34709727]; RPN2 (BioGRID) [PMID 34709727]; S100A10 (BioGRID/HPRD) [PMID 10777578]; SCLT1 (IntAct/BioGRID) [PMID 26638075].
CTSB interacts with SDF2L1 (BioGRID) [PMID 34709727]; SEC16A (BioGRID) [PMID 34709727]; SEL1L (BioGRID) [PMID 34709727]; SERPINB13 (HPRD) [PMID 10512713]; SERPINH1 (BioGRID) [PMID 34709727]; SH3KBP1 (BioGRID) [PMID 16733801]; SLC15A3 (IntAct/BioGRID) [PMID 30833792]; SLC25A11 (BioGRID) [PMID 34709727]; SLPI (HPRD) [PMID 11435427]; SOD2 (BioGRID) [PMID 31536960]; SORT1 (BioGRID) [PMID 34709727]; SPDYE4 (IntAct) [PMID 35016035]; SPHK1 (IntAct/HPRD) [PMID 15710602, 17064696]; SPINT2 (HPRD) [PMID 16364318]; SPRY2 (IntAct/BioGRID) [PMID 21900206]; SPTAN1 (BioGRID) [PMID 34709727]; SPTBN2 (BioGRID) [PMID 34709727]; SRPX2 (HPRD) [PMID 18718938]; ST7 (BioGRID) [PMID 33961781]; STK11 (IntAct/BioGRID) [PMID 25640309]; STT3B (BioGRID) [PMID 34709727]; STXBP2 (BioGRID) [PMID 35831314]; TARDBP (BIND) [PMID 16179924]; TBCA (BioGRID) [PMID 31536960]; TEX10 (BioGRID) [PMID 34709727].
CTSB interacts with TMED10 (BioGRID) [PMID 34709727]; TMOD2 (BioGRID) [PMID 34709727]; TOR1AIP1 (BioGRID) [PMID 34709727]; TP53 (BioGRID) [PMID 34709727]; TPGS1 (BioGRID) [PMID 34709727]; TPM4 (BioGRID) [PMID 34709727]; TRIM25 (BioGRID) [PMID 29117863]; TRIM67 (BioGRID) [PMID 36215168]; TTR (BioGRID) [PMID 26208400]; TWF1 (BioGRID) [PMID 34709727]; TXNDC12 (BioGRID) [PMID 31536960, 34709727]; UBQLN4 (BioGRID) [PMID 11162551]; UBR4 (BioGRID) [PMID 34709727]; UGGT1 (BioGRID) [PMID 34709727]; UGGT2 (BioGRID) [PMID 34709727]; UNC93B1 (IntAct/BioGRID) [PMID 30833792]; UNK (BioGRID) [PMID 25737280]; USP29 (IntAct/BioGRID) [PMID 19615732]; VTN (BioGRID) [PMID 26208400]; WDR1 (BioGRID) [PMID 34709727]; WDR26 (BioGRID) [PMID 34709727]; WDR5 (BioGRID) [PMID 33022573]; XIAP (BIND) [PMID 15200957, 15580265]; XPO5 (BioGRID) [PMID 34709727]; XRN1 (BioGRID) [PMID 15231747].
CTSB interacts with YARS1 (BioGRID) [PMID 34709727]; YTHDF3 (BioGRID) [PMID 34709727]; ZNRF4 (BioGRID) [PMID 32614325]; ZRANB1 (BioGRID) [PMID 35944360].
CTSB is in a complex with CSTA (IntAct) [PMID 14681455].